non-sequence-specific DNA binding, bending
Rattus norvegicus, Gene Ontology annotations

The activity of binding selectively and non-covalently to DNA in a sequence-independent manner and distorting the original structure of DNA, typically a straight helix, into a bend, or increasing the bend if the original structure was intrinsically bent due to its sequence.

Identifier: GO:0044378
Synonyms: DNA bending involving non-sequence-specific DNA binding
Parent terms: is a DNA binding, bending
Aspect: molecular function
Evidence codes: IEA electronic annotation; ISO sequence orthology; ISS sequence or structural similarity

Genes annotated directly (6):
- Hmgb2l2 (high mobility group box 2 like 2): enables, ISO
- Hmgb1 (high mobility group box 1): enables, ISO
- Hmgb2l1 (high mobility group box 2-like 1): enables, ISS; ISO
- Hmgb2 (high mobility group box 2): enables, ISS; ISO
- Sap30l (SAP30-like): enables, IEA; ISO
- Parp1 (poly (ADP-ribose) polymerase 1): enables, IEA; ISO
